Organism: Gallus gallus
Source: Gene Ontology annotations
Aspect: biological process
Evidence codes: IBA biological aspect of ancestor; IEA electronic annotation

Genes annotated directly (4):
- SLC8B1 (solute carrier family 8 member B1): involved in, IEA
- ATP2A2 (ATPase sarcoplasmic/endoplasmic reticulum Ca2+ transporting 2): involved in, IEA
- TRDN (triadin): involved in, IBA
- A0A8V0X7R9: involved in, IEA

GO term: regulation of cardiac muscle cell membrane potential
Any process that modulates the establishment or extent of a membrane potential in a cardiac muscle cell (a cardiomyocyte). A membrane potential is the electric potential existing across any membrane arising from charges in the membrane itself and from the charges present in the media on either side of the membrane.
Identifier: GO:0086036
Parent terms: is a regulation of membrane potential
